Organism: Homo sapiens
Source: Harmonizome dataset DisGeNET Gene-Phenotype Associations
Set type: phenotype
Association: gene-phenotype associations curated from genetic association studies
Measurement: genetic association by data aggregation from genome-wide association and other genetic association studies

Genes (16):
CACNA1A, POLG, ATXN3, COCH, TIMM8A, SLC39A14, TWNK, USH1G, PCDH15, CLRN1, SLC26A4, FOXI1, KCNJ10, CIB2, CDH23, PTPRQ

Gene set: Vestibular Dysfunction
An abnormality of the functioning of the vestibular apparatus. (Human Phenotype Ontology, HP_0001751)
Link: https://www.disgenet.org/browser/0/1/0/C1843865
